WAY-626848
Homo sapiens, Probes & Drugs

Targets (12):
- PTPN11 (protein tyrosine phosphatase non-receptor type 11): biochemical pActivity 4.9
- L3MBTL1 (L3MBTL histone methyl-lysine binding protein 1): biochemical pActivity 5.0
- KMT2A (lysine methyltransferase 2A): biochemical pActivity 4.45
- LEF: biochemical pActivity 5.3
- ALOX15 (arachidonate 15-lipoxygenase): biochemical pActivity 4.7
- HPGD (15-hydroxyprostaglandin dehydrogenase): biochemical pActivity 4.8
- RORC (RAR related orphan receptor C): biochemical pActivity 4.75
- GAA (alpha glucosidase): biochemical pActivity 4.65
- KDM4E (lysine demethylase 4E): biochemical pActivity 5.85
- ALDH1A1 (aldehyde dehydrogenase 1 family member A1): biochemical pActivity 5.0
- MAPT (microtubule associated protein tau): biochemical pActivity 4.47
- MEN1 (menin 1): biochemical pActivity 4.45
